Human alphaherpesvirus 1 strain F: curated Gene Ontology annotations
Source: UniProt-GOA
Evidence codes: EXP inferred from experiment; IC inferred by curator; IDA direct assay; IPI physical interaction; ISS sequence or structural similarity

molecular adaptor activity (molecular function, GO:0060090)
- UL48 (Tegument protein VP16): enables, EXP PMID:18630911

molecular function activator activity (molecular function, GO:0140677)
- UL48: enables, IC PMID:15654739; enables, IC PMID:9271577; enables, IPI with UniProtKB:P32776 PMID:18630911

protein binding (molecular function, GO:0005515)
- UL48: enables, IPI with UniProtKB:P32776 PMID:18630911
- gB (Envelope glycoprotein B): enables, IPI with UniProtKB:Q9UKJ1 PMID:18358807

receptor ligand activity (molecular function, GO:0048018)
- gB: enables, IDA (has input UniProtKB:P35579; part of symbiont entry into host cell) PMID:20944748; enables, IDA (has input UniProtKB:P35580; part of symbiont entry into host cell) PMID:25428876

host cell Golgi apparatus (cellular component, GO:0044177)
- gD (Envelope glycoprotein D): located in, ISS

host cell cytoplasm (cellular component, GO:0030430)
- UL47 (Tegument protein UL47): located in, ISS
- RL1 (Neurovirulence factor ICP34.5): located in, EXP PMID:12186925

host cell junction (cellular component, GO:0044156)
- gE (Envelope glycoprotein E): located in, EXP PMID:11134295; located in, EXP PMID:16537585

host cell nucleus (cellular component, GO:0042025)
- UL47: located in, ISS
- RL1: located in, EXP PMID:12186925
- UL48: located in, EXP PMID:15795259; located in, EXP PMID:18596102

host cell plasma membrane (cellular component, GO:0020002)
- gE: located in, EXP PMID:16537585
- UL46 (Tegument protein UL46): located in, ISS

viral envelope (cellular component, GO:0019031)
- gB: part of, IDA PMID:23382920

viral tegument (cellular component, GO:0019033)
- UL47: located in, ISS
- UL48: located in, EXP PMID:15795259; located in, EXP PMID:18596102
- UL46: located in, ISS

virion membrane (cellular component, GO:0055036)
- gE: located in, EXP PMID:18596102
- gB: is active in, IDA PMID:20944748; is active in, ISS

DNA-templated viral transcription (biological process, GO:0039695)
- UL48: involved in, ISS

symbiont entry into host cell (biological process, GO:0046718)
- gB: involved in, IDA PMID:20944748; involved in, IDA PMID:25428876

symbiont-mediated perturbation of host cell-cell junction (biological process, GO:0044067)
- gE: involved in, EXP PMID:9765438
